Organism: Homo sapiens
Source: DGIdb

Targets (6):
- HRAS (HRas proto-oncogene, GTPase): JAX-CKB
- IGF1R (insulin like growth factor 1 receptor): antibody, inhibitor; CancerCommons, ChEMBL, MyCancerGenome, TALC, TTD, TdgClinicalTrial
- IGF2 (insulin like growth factor 2): CIViC
- NRAS (NRAS proto-oncogene, GTPase): JAX-CKB
- PIK3CA (phosphatidylinositol-4,5-bisphosphate 3-kinase catalytic subunit alpha): JAX-CKB
- PTEN (phosphatase and tensin homolog): JAX-CKB

Compound: GANITUMAB
